Relations of Homo sapiens GLRX in MSigDB transcription factor motif sets, through Pathway Commons

GLRX has its expression controlled by FOXO4; LEF1.